Organism: Homo sapiens
Source: Probes & Drugs

Targets (9):
- BLM (BLM RecQ like helicase): biochemical pActivity 4.95
- GMNN (geminin DNA replication inhibitor): biochemical pActivity 5.15
- KMT2A (lysine methyltransferase 2A): biochemical pActivity 4.5
- LMNA (lamin A/C): biochemical pActivity 8.7
- MAPT (microtubule associated protein tau): biochemical pActivity 4.92
- MEN1 (menin 1): biochemical pActivity 4.5
- NFO: biochemical pActivity 4.25
- PMP22 (peripheral myelin protein 22): biochemical pActivity 4.07
- PTPN11 (protein tyrosine phosphatase non-receptor type 11): biochemical pActivity 5.25

Compound: DIACYLGLYCEROL KINASE INHIBITOR II
